Organism: Homo sapiens
Source: Harmonizome dataset Rummagene Transcription Factor Associations 2026
Set type: transcription factor
Association: gene-transcription factor associations from automated text-mining of biomedical literature
Measurement: association by text-mining

Genes (33):
ADCY6, AMIGO2, ARF3, ASB8, CACNB3, CCDC184, CCNT1, DDN, DDX23, FKBP11, HDAC7, KANSL2, KMT2D, LMBR1L, LYLDT1, PCED1B, PFKM, PRKAG1, RAPGEF3, RHEBL1, RPAP3, SCAF11, SENP1, SLC38A1, SLC38A2,
SLC38A4, SLC48A1, TROAP, TUBA1A, TUBA1B, TUBA1C, VDR, ZNF641

Gene list: PMC11216188-peerj-12-17616-s013.pdf-216-ARID2_ARID2
Study: PMC11216188
